GO term: 5'-3' RNA helicase activity
Species: Danio rerio
Database: Gene Ontology annotations
Description: Unwinding of an RNA helix in the 5' to 3' direction, driven by ATP hydrolysis.
Identifier: GO:0032574
Synonyms: 5' to 3' RNA helicase activity; ATP-dependent 5' to 3' RNA helicase activity; ATP-dependent 5'-3' RNA helicase activity
Parent terms: is a RNA helicase activity
Aspect: molecular function
Evidence codes: IEA electronic annotation

Genes annotated directly: enables, IEA (6):
- ighmbp2 (immunoglobulin mu DNA binding protein 2)
- mov10a (Mov10 RNA helicase a)
- mov10b.1 (Mov10 RNA helicase b, tandem duplicate 1)
- mov10b.2 (Mov10 RNA helicase b, tandem duplicate 2)
- mov10l1 (Mov10 like RNA helicase 1)
- upf1 (UPF1 RNA helicase and ATPase)
